microRNA: hsa-miR-10b-5p (part 2 of 2)
Species: Homo sapiens
Database: DIANA-TarBase v9

Targets supported by HITS-CLIP, Microarrays, continued:
- UPP1 (uridine phosphorylase 1)
- VEZF1 (vascular endothelial zinc finger 1)
- XIAP (X-linked inhibitor of apoptosis)
- XPO7 (exportin 7)
- ZNF24 (zinc finger protein 24)
- ZNF282 (zinc finger protein 282)
- ZNF703 (zinc finger protein 703)

Targets supported by HITS-CLIP, Microarrays, PAR-CLIP (16):
EPHA2 MDM2 PSMD8 BCL6 ANXA1 SACK1G ZNF367 BAMBI SLC19A2 TNRC6B KRT80 TAF3 KPNA5 TOB1 TRIM56 ASH1L

Targets supported by HITS-CLIP, Microarrays, PAR-CLIP, qCLASH (2):
- IRS2 (insulin receptor substrate 2)
- MKNK2 (MAPK interacting serine/threonine kinase 2)

Targets supported by HITS-CLIP, Microarrays, qCLASH (3):
HSPH1, BRAF, ZNF281

Targets supported by HITS-CLIP, PAR-CLIP (290):
YWHAQ, RBBP7, RNF44, ENSG00000260836, USP46, KMT2D, FRYL, SSR3, TULP4, CDYL, FBXO30, ADGRE5, ZNF189, BDP1, CDC42SE1, CSF1, DGAT1, NUSAP1, TRIM2, SH2B1, GIGYF1, TCTN3, SLC35A2, CHERP, DAG1,
NACC1, HUWE1, AGO3, FOSL2, HNRNPR, SF1, CBX5, NHSL3, SMC1A, KMT2B, BRD2, SETD5, LRRC8A, SEC16A, SRP54, CD46, PIEZO1, U2AF2, ASPM, CALM3, QSOX1, CANX, SEC61A1, MAZ, RPN2,
SCAP, SCAMP5, ELAVL1, FBXW2, SF3B1, IGBP1, ANKRD11, SCARB2, NRIP1, UBR4, GPR107, FNBP1L, DDX3X, MARCHF6, HSPA4, UBN2, GNB1, ENSA, ZNF106, EXD2, TNPO1, ATG9A, TRIB1, HCFC1, NKX3-1,
MAT2A, FAM222B, SPTY2D1, GOLGA2, CLTC, FOXJ3, MTUS1, NPLOC4, RNF7, TNS1, NUDT3, CHD7, CCT6A, FAT1, PPT2, CELF1, BCL2L1, PRR14L, ILRUN, AFF4, DYNLL2, SIDT2, DDR1, UBE2K, MAPKAP1,
GIGYF2, CTNNB1, E2F3, ZBTB7A, HIPK1, TANC2, SPIRE1, SNX8, CSDE1, WDR6, SSH2, DPP9, DHX15, ZFYVE1, SKI, SOCS7, FN3KRP, PIP5K1A, ULK1, PAICS, RACK1, HNRNPA2B1, SLC7A5, NPTN, VIRMA,
MYO5A, IGF2R, GAK, JADE2, NIN, SLC25A1, CLK1, GBF1, RNF139, HOXB3, G3BP2, SORT1, PGAM5, HNRNPH2, HSD3B7, CRKL, RAB10, KMT2A, NOTCH2, GAPDH, ALS2, RPSA, PLEC, PDPK1, MAP7D3,
YWHAE, PANK2, HSPD1, EEF2, EIF4G1, ENSG00000284292, SAMD4B, CD44, ESPL1, ATF5, RPL32, NUP62, PHF3, NELFCD, PFKP, UBE2Z, MGAT2, ATN1, HSP90B1, FLNC, ADAR, RAPGEF2, DNM2, INO80D, LRRC8B,
USP54, TLE5, EIF3G, SLC25A25, UBR5, AP2A1, TMEM245, WSB2, CAMSAP1, BPNT2, BAZ2A, PDHB, BTG2, KBTBD6, AKIRIN1, ZNF292, TEAD1, RPA1, TNRC18, LMNA, NADK2, HECTD1, ANKRD52, ARHGAP12, TMEM185B,
NAP1L1, SERPINH1, UBP1, NDUFS1, HMGB2, MAP3K3, PHAX, CBLL1, SRRM2, RNF168, GIT1, UBXN7, NRP1, SF3B3, RAP2A, ADNP, STK38, RAP2B, MTOR, BIRC5, FEM1B, VPS25, MT-ND1, PPP1R37, NSD1,
DLG5, TGFBR2, SPTAN1, CAVIN1, SON, MYH9, EHD1, MTCL2, ERBB2, MARK2, LUC7L2, SEC24C, HACD2, KLHL29, LRRC59, ARHGAP35, EIF3A, SETDB1, NOP56, CCDC97, HSP90AB1, AHNAK, PALM, JUP, BIRC6,
WNK1, RBBP4, CPSF6, KLC2, KRT8, SIPA1L3, GALK2, POP7, CSTPP1, POGZ, TPX2, SERBP1, RC3H1, RAI1, XPO1, FLNA, FNDC3B, P4HB, DYNC1H1, MBNL1, TMED5, MED26, PURA, B4GALNT1, SCD,
ATP11A, PPM1A, PAFAH1B1, TSN, NFYA, PALM2AKAP2, PRPF8, ZNF317, AMD1, HNRNPF, PUM2, ITGA2, PRRC2A, MTPN, PPIF

Targets supported by HITS-CLIP, PAR-CLIP, qCLASH (10):
ECPAS E2F7 GOLM2 HIPK2 SNX27 TRIO ITGB4 EIF1 SNX4 TPM4

Targets supported by HITS-CLIP, qCLASH (25):
- SEPTIN10 (septin 10)
- ZFP36L1 (ZFP36 like 1 zinc finger CCCH-type)
- PCMTD1 (protein-L-isoaspartate (D-aspartate) O-methyltransferase domain containing 1)
- CDC27 (cell division cycle 27)
- ENSG00000273217
- FN1 (fibronectin 1)
- CDC42BPA (CDC42 binding protein kinase alpha)
- COPE (coat protein complex I subunit epsilon)
- ARIH1 (ariadne RBR E3 ubiquitin protein ligase 1)
- SLC25A5 (solute carrier family 25 member 5)
- CTC1 (CST telomere replication complex component 1)
- LPGAT1 (lysophosphatidylglycerol acyltransferase 1)
- TAF1 (TATA-box binding protein associated factor 1)
- NRDC (nardilysin convertase)
- KDM5B (lysine demethylase 5B)
- MMADHC (metabolism of cobalamin associated D)
- RAB2A (RAB2A, member RAS oncogene family)
- CCDC25 (coiled-coil domain containing 25)
- LYPLA1 (lysophospholipase 1)
- SUZ12 (SUZ12 polycomb repressive complex 2 subunit)
- AGO2 (argonaute RISC catalytic component 2)
- DCAF6 (DDB1 and CUL4 associated factor 6)
- ALG13 (ALG13 UDP-N-acetylglucosaminyltransferase subunit)
- DENND11 (DENN domain containing 11)
- ARRDC3 (arrestin domain containing 3)

Targets supported by HITS-CLIP, qPCR (1):
ID2

Targets supported by Luciferase Reporter Assay, Microarrays, PAR-CLIP, Western Blot (1):
- CYLD (CYLD lysine 63 deubiquitinase)

Targets supported by Luciferase Reporter Assay, Microarrays, Western Blot (1):
- PAX6 (paired box 6)

Targets supported by Luciferase Reporter Assay, PAR-CLIP (1):
- TRA2B (transformer 2 beta homolog)

Targets supported by Luciferase Reporter Assay, PAR-CLIP, Western Blot (1):
- CDKN1A (cyclin dependent kinase inhibitor 1A)

Targets supported by Luciferase Reporter Assay, Western Blot (5):
- NOTCH1 (notch receptor 1)
- TP53 (tumor protein p53)
- PTCH1 (patched 1)
- CDKN2A (cyclin dependent kinase inhibitor 2A)
- FOXO3 (forkhead box O3)

Targets supported by Microarrays (754):
ABCA1, ABCC10, ABHD5, ABL2, ABLIM3, ACAD9, ACE2, ACIN1, ACOT12, ACSL1, ACTR10, ACTR3B, ADAMDEC1, ADAMTS5, ADAMTS6, ADCY8, ADGRD1, ADM, ADO, ADRB2, AGTR1, AGTRAP, AHR, AIM2, AIRIM,
AKNAD1, AKT1S1, ALKBH1, ALX1, AMOTL2, AMPD3, ANKRD30B, ANKRD36, ANKRD6, ANP32E, AP4S1, APBA3, AQP4, AQP9, ARC, ARHGEF18, ARHGEF2, ARID3A, ARPP19, ARRDC2, ARSG, ASAH2B, ASB7, ASPHD2, ATF3,
ATG14, ATG2A, ATG4A, ATL2, ATP6V0A1, ATP6V0D2, AVEN, B3GNT5, BATF2, BAZ1A, BBS10, BCAS4, BCCIP, BCDIN3D, BDKRB1, BEAN1, BEX1, BEX2, BEX4, BIRC3, BMPR1B, BST2, BTN2A1, BTN2A2, BTN3A3,
C19orf12, C1orf226, C2CD4A, C2orf42, C3, C5AR1, C9orf72, CA2, CAB39, CACNA1A, CACNB1, CALB2, CAMTA2, CASP1, CBLB, CCDC142, CCDC50, CCL4, CCN1, CCND1, CCNDBP1, CCR1, CCRL2, CD200, CD70,
CDC42EP3, CDKN2AIP, CDR2L, CENPV, CEP120, CES1, CFAP263, CGRRF1, CH25H, CHAC2, CHKA, CHL1, CHM, CHORDC1, CHRNA10, CHST11, CIAO1, CIART, CLDN14, CLGN, CLIC2, CMPK1, COL21A1, COL7A1, CORO2A,
COXFA4L3, CPEB1, CPNE7, CRACD, CREBRF, CRHBP, CTDP1, CTHRC1, CTNS, CTSC, CUZD1, CXCL1, CXCL16, CXCL3, CXCL5, CYP20A1, CYP27C1, CYP7B1, DAAM1, DACT1, DAGLB, DCAF17, DCAF4L1, DCUN1D3, DDIT4L,
DGKI, DHRS2, DHRS3, DKK1, DMRT1, DNAAF10, DNAJA1, DNAJB1, DNAJB4, DNAJB6, DNAJC12, DNAJC16, DOK5, DOK6, DPP4, DPYS, DRAM1, DRAM2, DRD5, DUS4L, DVL2, DYNC1LI1, EDA2R, EFCAB10, EFCAB7,
EFNB2, EID3, EIF5A2, ELOVL4, ENPP2, ERAP2, ERF, ESF1, ESM1, EVA1A, EVI2A, EXOSC4, FABP5, FADS3, FAHD1, FAM110B, FAM161A, FAM199X, FAM217B, FAM221A, FASTKD4, FBXO45, FCMR, FCRLA, FDCSP,
FGD4, FGF1, FGF2, FIG4, FLVCR1, FNBP1, FNIP2, FOS, FOXO1, FRAT1, FRMD6, FRMD8, FST, FXR1, FZD6, FZD7, GABPB2, GADD45A, GADD45B, GASK1B, GBP1, GCH1, GCNA, GCNT3, GDF15,
GFPT2, GID4, GIMAP2, GKAP1, GLIS2, GLIS3, GNAQ, GNPDA1, GNPNAT1, GORASP2, GPR88, GRAMD1C, GRK3, GSE1, GTF2H5, GXYLT1, GYS2, H1-10, H1-2, H1-5, H2AC8, H2BC4, H3C1, H3C7, H4C5,
HCAR3, HCLS1, HDHD3, HERC5, HES1, HES5, HLX, HMOX1, HOXA1, HOXA5, HOXC6, HRH1, HSPA14, HSPA6, HSPB1, HSPBAP1, HYCC1, IER2, IFFO2, IFIT3, IFIT5, IFRD1, IGDCC4, IGFBP3, IL1B,
IL1R2, IL20RB, IL24, IL27RA, IL36B, IL36G, IL36RN, IMPA1, INHBE, INSR, INSYN2A, IPPK, IRAK2, IRF2BP2, IRF9, IRX3, ISOC1, ITGBL1, ITPR1, ITPRIP, JAGN1, JMY, JUN, KBTBD8, KCNK2,
KCNN2, KCTD4, KDM1B, KDM7A, KHDRBS3, KIAA1586, KITLG, KLF10, KLF2, KLHDC8A, KLHL21, KLHL41, KLKB1, KLRC3, KRCC1, KRT33B, KRTAP1-1, L3MBTL3, LACTB2, LAT, LCORL, LDAF1, LDLRAD3, LEAP2, LEPROT,
LGALS1, LHFPL2, LIF, LIFR, LIPT1, LLPH, LRIG3, LRP2BP, LRRC3B, LRRC66, LSM8, LSMEM1, LURAP1L, LY96, LYAR, LYSET, LZTS2, MAD1L1, MAFB, MAFF, MAFG, MAGEL2, MAP1S, MAP3K7CL, MAPK10,
MBNL2, MC5R, MCTP2, MEAF6, MEGF10, METRNL, METTL23, METTL25B, METTL8, MEX3B, MFSD6, MFSD8, MIA3, MICALL1, MIGA1, MIMS1, MKLN1, MMP1, MMP3, MORC1, MOSMO, MRGBP, MRM3, MRNIP-DT, MRPS18A,
MRPS30, MRPS31, MS4A14, MSC, MSC-AS1, MSRB2, MTHFD2, MUC20, MUTYH, MXRA7, MYO6, NAGS, NAMPT, NAP1L3, NCR3LG1, NECTIN3, NEK7, NEURL2, NEURL3, NGF, NIBAN1, NOB1, NOD2, NOL9, NOP2,
NOTCH2NLA, NPIPA1, NPTX2, NPY1R, NR1D2, NR3C2, NRXN2, NSMAF, NT5C3A, NTN4, NUAK1, NUDT9, NUP210L, NUPR1, NXPH4, NXT1, OCA2, ORAI1, ORMDL2, OSBPL8, OSER1, OSGIN1, OSTM1, OTOGL, OXLD1,
P2RX4, P2RX7, PAK1IP1, PALS2, PAPPA, PARP12, PCDHB14, PCDHB16, PCDHGA3, PCIF1, PCK1, PCLO, PDE4DIP, PDGFA, PDHA1, PDP1, PDP2, PEX13, PGCKA1, PHF23, PHLDA1, PHLDA3, PHTF2, PI3, PIK3CA,
PLAA, PLEKHM2, PLEKHO1, PLLP, PLPP2, PMAIP1, PNLIPRP3, PNMA1, PNO1, POLG2, POLM, POLR1H, POMZP3, POPDC2, POR, POU2F2, PPARA, PPBP, PPP1R15A, PPP1R26, PPP1R35, PPP1R3B, PPP4R4, PQBP1, PRDM1,
PRKAR2B, PRKCH, PSG11, PSG2, PSG4, PSMC4, PSMC6, PTBP2, PTCD2, PTGES, PTGS2, PTPN12, PTPRR, PUS7, RAB11FIP5, RAB27B, RAB33A, RAB39B, RAB9A, RAD50, RAMAC, RBKS, RBM18, RBM24, RBM41,
RBM43, RBM4B, RCVRN, RFK, RGS17, RHBDF2, RHEBL1, RILPL1, RIMKLB, RIPOR2, RIT1, RND3, RNF146, RNF166, RNF220, RNF25, RPL7L1, RPP30, RRAD, RRAGC, RRAGD, RRP9, RRS1, RSF1, RSL1D1,
RSPO3, RSRC1, RTL6, RUNDC3B, RYBP, SAMD9, SAMD9L, SAT1, SAXO6, SCG5, SCN2A, SEC24D, SEC62, SEMA3C, SEMA3E, SEPHS2, SERAC1, SERPINB2, SERPINB3, SERPINB4, SERPINI1, SERTAD1, SERTAD2, SFRP2, SGK1,
SH2D5, SH3BGR, SH3BP4, SH3BP5, SIRT1, SIRT7, SKIC3, SLC15A4, SLC16A14, SLC16A6, SLC20A1, SLC22A15, SLC22A4, SLC26A11, SLC35A3, SLC35D3, SLC36A4, SLC43A3, SLC4A2, SLC60A1, SLC60A2, SLC66A1, SLC6A8, SLC7A11, SLX9,
SMIM15, SMKR1, SNAI2, SNAPC1, SNAPC2, SNRPA, SNX16, SOX5, SP110, SP140, SPACDR, SPAG1, SPAG16, SPATA17, SPATA2L, SPHK1, SPINK1, SPP1, SPRED3, SPSB1, SPSB2, SRD5A2, SRFBP1, SRGAP2, SRSF10,
SRXN1, ST7L, STAT1, STEAP1, STEAP1B, STK17A, STK31, STRBP, STXBP5, SULT1C2, SUN3, SURF2, SYNC, TAX1BP1, TBC1D2, TBX15, TBX2, TCERG1L, TDP2, TECPR2, TEX15, TEX29, THAP11, THNSL1, THUMPD1,
THUMPD2, TICAM1, TIGD1, TIGD2, TIGD5, TIGD6, TIGD7, TIMM44, TIMM50, TKT, TMA16, TMC7, TMCC3, TMED6, TMED8, TMEM100, TMEM119, TMEM138, TMEM192, TMEM268, TMEM39A, TMEM41B, TMEM65, TMEM79, TMEM86B,
TMEM87B, TMLHE, TNFAIP6, TNFAIP8, TNFSF14, TNFSF15, TNFSF8, TNFSF9, TPM3, TPRA1, TRAF3IP2, TRAPPC14, TRAPPC6B, TRIB3, TRIM16, TRIM22, TRIM59, TSHZ3, TSSC4, TTC14, TTC29, TTC32, TTC39C, TTC4, TUSC1,
TUT7, TVP23A, TWIST1, TXNL4A, UAP1L1, UBA5, UBXN2B, UCN2, UFD1, UGT2B28, UNC5D, USP31, VAMP4, VPS11, VPS50, WARS1, WASF1, WBP11, WDR20, WDR43, WHAMM, WIPF1, XPR1, YAE1, YJEFN3,
ZBTB2, ZBTB20, ZBTB40, ZBTB48, ZBTB6, ZBTB8A, ZC2HC1C, ZC3H6, ZC3H8, ZCCHC2, ZCCHC8, ZFP69B, ZFP90, ZGPAT, ZHX1, ZHX2, ZIC2, ZMYM5, ZNF112, ZNF117, ZNF14, ZNF217, ZNF251, ZNF260, ZNF268,
ZNF28, ZNF280B, ZNF319, ZNF397, ZNF408, ZNF415, ZNF420, ZNF438, ZNF469, ZNF470, ZNF485, ZNF532, ZNF546, ZNF573, ZNF584, ZNF600, ZNF616, ZNF658, ZNF680, ZNF736, ZNF780A, ZNF786, ZNF791, ZNF84, ZNF850,
ZNF891, ZNRD2, ZSCAN16, ZSCAN29

Targets supported by Microarrays, PAR-CLIP (50):
AKAP12, AKAP9, ARID2, BMP2, C1orf198, CHST3, CLDN12, CUX1, CYB561A3, DDIT3, ELL, FBXL19, GEM, H2AC6, INO80E, INPP5F, IRS1, ITPRIPL2, JADE1, JADE3, KLF5, LAMP1, LCN2, LRRC8E, MEST,
MFHAS1, MRPS18B, MTA2, MYC, NCOA5, NPC1, NR1H2, PHC3, PRR12, RBM15B, RNF149, RPRD1A, SEMA4C, SGPL1, SHISAL1, SLC38A1, SLC38A7, TNFRSF12A, UVRAG, VPS37B, ZBTB43, ZFR, ZNF232, ZNF426, ZNF512B

Targets supported by Microarrays, PAR-CLIP, qCLASH (1):
CBX6

Targets supported by Microarrays, qCLASH (1):
MATCAP2

Targets supported by PAR-CLIP (661):
AAK1, ABCA3, ABHD6, ACTB, ACTG1, ADCY3, ADCY6, ADCY9, ADRM1, AGAP2, AGBL5, AGPAT1, AIMP1, ALDH18A1, ALDH1A3, ALG11, AMBRA1, AMOTL1, ANAPC15, ANKRD10, ANKS6, ANXA6, AOC2, AP2M1, AP3D1,
APC, APOL6, ARAF, ARCN1, ARFIP2, ARHGAP1, ARHGAP19, ARHGAP39, ARHGDIA, ARID1A, ARK2N, ARL13B, ARMC1, ARNT, ARPC2, ASPH, ASXL1, ATF1, ATP13A1, ATP13A3, ATP1A3, ATP1B1, ATP2A2, ATP6AP2, ATP6V1C1,
ATRN, ATXN1, AXL, B4GALT1, BAZ1B, BCL9, BCLAF1, BLACAT1, BRD4, BRK1, BTBD1, BTBD9, BUD23, C19orf25, C19orf48P, C1orf210, C1orf52, C22orf46P, C2CD5, C6orf89, CAMK2N1, CAPN15, CASC3, CAST, CBFB,
CBX7, CCDC57, CCDC85C, CCDC86, CCDC88C, CCDC9B, CCNF, CCT3, CD81, CDK1, CDK3, CDKN1B, CDV3, CEP20, CEP55, CERS2, CETN3, CHP1, CHTF8, CIBAR2, CLDN4, CLN8, CLPTM1, CLSPN, CNIH4,
CNN2, CNNM2, CNP, CNST, CNTNAP1, COL4A2, COL6A2, COLGALT1, COPS6, COPS7B, CPAP, CPEB3, CPSF3, CRAMP1, CREBBP, CRTC1, CSMD1, CSNK1G1, CSPG4, CTDSP1, CTDSP2, CTNNA1, CTSA, CUL9, CXXC5,
DAGLA, DCAF5, DCAF7, DCAF8, DDOST, DDX20, DDX41, DDX54, DDX6, DGCR2, DHX38, DHX8, DIAPH1, DIPK2A, DKC1, DLAT, DMWD, DNAJC27, DNAJC3, DNAL4, DNASE1L1, DNASE2, DNMT1, DOT1L, DPYSL2,
DSE, DTX3, DYRK1B, EBPL, EFNA2, EIF3D, EIF3F, EIF3H, EIF4A2, EIF4G3, EIF5, EIF5A, EIF5B, ELF4, ELOF1, EMD, ENDOD1, ENSG00000111780, ENSG00000250644, EP300, EPC2, EPHB4, EPS8L2, ERBIN, ERI3,
ERP29, ERRFI1, ETV5, EZR, F11R, FAM168A, FAM168B, FAM216A, FAM219A, FAM53C, FANCD2, FARSA, FBRSL1, FIP1L1, FITM2, FKBP10, FLNB, FOXA3, FOXK1, FREM2, FTSJ3, G3BP1, GABRQ, GAPVD1, GAS2L1,
GATAD2A, GET4, GFRA2, GMEB2, GNB5, GNS, GOT2, GPATCH2L, GPCPD1, GRAMD1B, GRB2, GRPEL2, GSK3A, GTF2F1, GTPBP2, GUSB, HAT1, HDAC2, HDGF, HDIP1, HDLBP, HECTD4, HELZ2, HERC2, HIRA,
HMGCS1, HNRNPH1, HNRNPUL1, HTT, HYPK, ID1, IER5, IFNLR1, IGF2, IGF2BP1, IL6R, ILF3, IMP4, IMPDH1, INTS3, IQSEC2, IVD, JMJD8, KAT6A, KCTD21, KHDRBS1, KHNYN, KHSRP, KIF13B, KIF1C,
KIRREL1, KLF13, KLF4, KLHL18, KLK7, KMT2E, KRI1, KRT6B, KRT81, LAMA1, LAMB3, LAMC1, LARGE1, LCLAT1, LCOR, LDB1, LDLR, LIMK1, LINC02693, LIX1L, LMNB2, LMTK2, LRRC42, LRRC8D, LRRK1,
LSM2, LSR, LTBP4, LTV1, MAL2, MANF, MAP2K7, MAP3K11, MAP4, MAP7D1, MAPRE2, MARK4, MAST2, MBD3, MBD6, MCL1, MCM5, MED1, MED13, MEGF8, MEMO1, MFGE8, MGAT5, MICAL3, MICALL2,
MICB, MINPP1, MIS12, MKI67, MLF2, MLPH, MMGT1, MMP24OS, MON1A, MPDU1, MRPL37, MRPS23, MSN, MT-CO3, MTDH, MTMR9, MTRNR2L1, MTRNR2L7, MTSS2, MUC5B, MXD4, MYO18A, MYPOP, NAA40, NAB2,
NAP1L4, NBEAL2, NCAPD2, NDST1, NDUFB6, NECTIN1, NEU1, NF2, NFIC, NFKB2, NFYC, NID1, NKPD1, NKRF, NLRX1, NPM1, NRBP2, NSRP1, NUCKS1, NUMB, NUP188, NUP42, NUP58, OAZ2, OBI1,
OGFR, OS9, OSBP, OSBPL9, OTUD5, PAF1, PAK2, PAK6, PARD6B, PATJ, PCGF1, PCNX2, PDCD11, PDIA3, PDLIM1, PDZD8, PEDS1, PELI1, PELO, PES1, PFKFB4, PGD, PHF21B, PHKG2, PI4K2A,
PI4KB, PIK3R4, PIKFYVE, PIM1, PIP4P1, PJA2, PKD1, PKM, PKP3, PLAU, PLCB3, PLCG1, PLD2, PLEKHF2, PLK1, PLOD3, PLXNB2, PMS1, PNISR, PNN, PNPLA6, PODXL, POGLUT1, POLA1, POLR1A,
POMP, POMT2, PPP2R5D, PPP3R1, PPP4C, PPP4R2, PPP6R2, PPRC1, PRDM2, PREB, PRKAA2, PRKACA, PRKAR2A, PRKCSH, PRNP, PROCR, PRPF19, PRPF38B, PRPS1, PRRG4, PSD3, PSENEN, PSMA4, PSMB2, PSMB6,
PSMC3, PSME3, PSME3IP1, PTBP1, PTGFRN, PTK7, PTPA, PTPN14, PTPRF, PTPRJ, PTPRS, PTTG1IP, PUS1, PXN, RAB11FIP1, RAB14, RAB3B, RAB3IP, RAF1, RAP1GAP2, RAPGEF1, RAPGEF5, RBM10, RBM42, RBMS2,
RCC1, RECQL4, RESF1, RFTN1, RGL2, RHBDF1, RHOV, RIMS3, RNF10, RNF123, RNF167, RNF214, RNF34, RNF40, RNF43, RO60, RPL23A, RPL37, RPL4, RPL8, RPLP2, RPP14, RPS11, RPS19, RPS29,
RPS6KA1, RPS8, RPS9, RPTOR, RREB1, RSRC2, RUSC2, SAE1, SALL2, SAMM50, SARAF, SBF1, SC5D, SCAMP3, SCARB1, SCRIB, SDAD1, SDC3, SDHAF1, SDHC, SEC23IP, SEMA4B, SEMA4F, SEMA7A, SEPTIN9,
SERINC3, SERPINB6, SETD1A, SETD1B, SETD2, SFPQ, SFT2D2, SH3BGRL3, SHARPIN, SHKBP1, SHPRH, SIN3A, SLC12A9, SLC25A33, SLC25A4, SLC29A1, SLC30A1, SLC35E2B, SLC35F6, SLC39A14, SLC41A1, SLC7A1, SLCO4A1, SMARCD2, SMG5,
SMG7, SMURF2, SNIP1, SNRNP200, SNTB2, SOD2, SORBS3, SPATA20, SPEN, SPTBN1, SPTLC2, SQSTM1, SRC, SRCAP, SRF, SRGAP3, SRRT, SRSF11, SRSF6, SSB, ST3GAL1, STARD3, STAU1, STEAP2, STEAP4,
STK35, STOML2, STRAP, STT3A, SUFU, SUN2, SUPT16H, SUPT6H, SYNPO, SYT1, SZRD1, SZT2, TAF5L, TAF6L, TAF7, TALDO1, TAP2, TBC1D16, TBC1D25, TBCC, TBR1, TCP1, TEX264, TFRC, THOC6,
TIMM10B, TLN1, TM7SF3, TMCO1, TMED9, TMEM101, TMEM123, TMEM141, TMEM209, TMEM9, TMOD3, TNC, TNFAIP1, TNFAIP3, TNIP1, TNRC6C, TOMM70, TOP2B, TOR3A, TPR, TRABD, TRAFD1, TRIM35, TRIP6, TRPV6,
TSC22D2, TSPAN17, TSR1, TSR2, TTPAL, TUBB4B, TUBGCP4, TUFM, TXNL1, TXNRD1, TXNRD2, UBA1, UBAP2L, UBE2C, UBE2L6, UBE2R2, UBN1, UBXN2A, UFC1, UHRF1, UNC13A, UNC5B, UQCRC1, USF1, USP36,
UTP15, UTP25, VAC14, VAT1, VCL, VCP, VMA12, VPS37A, VRK3, WAC, WDR82, WDR90, WNK2, WWC1, XRCC1, YIPF2, ZBED4, ZBTB33, ZBTB7B, ZC3H13, ZC3H14, ZC3H7B, ZDHHC18, ZDHHC5, ZDHHC8,
ZFP30, ZNF219, ZNF263, ZNF516, ZNF519, ZNF543, ZNF557, ZNF644, ZNF830, ZNFX1, ZWILCH

Targets supported by PAR-CLIP, qCLASH (9):
- DSTYK (dual serine/threonine and tyrosine protein kinase)
- PLCG2 (phospholipase C gamma 2)
- ADSS2 (adenylosuccinate synthase 2)
- FAM120A (family with sequence similarity 120 member A)
- MED28 (mediator complex subunit 28)
- NACA2 (nascent polypeptide associated complex subunit alpha 2)
- FOXK2 (forkhead box K2)
- ANKRD33B (ankyrin repeat domain 33B)
- RAB35 (RAB35, member RAS oncogene family)

Targets supported by Western Blot (1):
TH

Targets supported by qCLASH (56):
ENSG00000268400 DYSF EPHA5 ENTPD7 RPL19 CCT4 DCAF12 SRP72 DDX21 TXNIP RPL37A EIF3CL GIT2 CCDC80 PLK2 UBE2H RGPD5 HS2ST1 PANK3 TPT1 ZFP36 DDX52 HIF1AN MCMBP PTCH2
TMEM256-PLSCR3 MT-CO1 SSH1 ENSG00000290230 ZRANB1 CDCA8 ASAP2 SLC25A3 OAZ1 COX5A H2BC8 ATP5F1B TRAM1 ACTN4 CLDN1 MT-ATP8 BZW1 TCF12 FTL TRMT13 MT-ND5 TDG MINDY2 PLXNA1 TMF1
HIC1 SRP68 RHOBTB3 LRRC40 HMGA2 ATP5MC3
